Organism: Mus musculus (genes given as human orthologs)
Source: Harmonizome dataset Allen Brain Atlas Adult Mouse Brain Tissue Gene Expression Profiles
Set type: tissue
Association: gene-tissue associations by differential expression of gene across tissues
Measurement: gene expression by in situ hybridization

High expression (354):
DEFB116, TGM6, CPA3, TEKT4, CASP6, TPMT, IRAK4, OTOR, MBD1, KLK9, BNC1, ANKFN1, SSBP2, ZNF473, NT5E, FAM110C, SCN5A, RPS6KA2, NPAT, ZFP92, MBTD1, ARHGAP19, KLF8, LBR, STK26,
CEP15, BCORL1, TRIQK, RUNX3, TECTA, VPS51, GCM2, SVOPL, NCF1, MEI1, KCNH6, SCML4, DLX4, ARAF, IL1B, PIGM, PRPH2, CPB1, PRKACB, DKC1, LRTM1, DIABLO, KCNU1, FLOT1, SLC22A14,
BBOF1, VPS54, MERTK, OTOF, TCEAL5, STKLD1, ULBP1, SNRNP27, CSTPP1, TEX10, KCTD11, MBLAC2, SLC15A1, HTR7, INO80, PGBD1, NXPH2, RGL1, CLRN1, AURKC, OPN1SW, PEX5, CLDN14, WFS1, MNX1,
PRSS16, FOXO1, CD209, ARHGEF16, SLC75A1, TEKT3, THBS3, EPHX2, ZNF606, ASCC2, RBSN, CCDC25, EXOC7, KLF14, OTOP3, DOCK10, VLDLR, SLCO2B1, TMEM120B, CHL1, PNMT, NIFK, INS, LCMT1, PTBP3,
CD68, SMAGP, TACR2, RSPH4A, GDF1, GAP43, ACY1, RIOK3, TRAF1, ARID4A, CPS1, GAS2L3, SLC35F5, MDP1, MEAF6, XPO7, MEGF6, SLC2A9, TBC1D13, TAF5L, ZNF613, SLC25A26, ACTL6B, TACR1, FCER2,
CFAP45, CDKN2A, NR2E1, CD28, MINDY4, SHPK, ZNF524, CSF3R, LTV1, SLC25A51, GPR83, NAGK, LOC102723545, MRGPRX2, WDR76, NPEPL1, MSC, FUT2, TAS1R2, CFAP276, LYRM9, ACTG1, EPB42, ZDHHC17, FGF2,
AP1S1, PSD, TP53INP1, SLC52A2, ITGBL1, TWIST1, KAZN, TMEM39B, CXCL2, FBXO6, PRPH, UQCRC2, CRHR2, RPL31, PCDH19, P2RX7, MPZL1, BPIFB3, GJB4, SEH1L, FBXL20, SLC22A24, CMPK1, CETN2, HOOK1,
GPS2, BRIP1, PACS1, RPL21, GATA3, DYNLT5, PYROXD2, SH2D5, CDK8, MCOLN2, PTH2R, ELK3, CD2BP2, PHC1, TMPRSS7, TOMM70, ADGRF4, BCL3, SERPINA6, FNDC3A, LYPD1, POLR2K, FCGR1A, COL7A1, TRIM35,
MRPL1, SLC30A8, SMYD1, OXTR, ANKLE2, PLA2G5, ACTRT3, EXD1, NIBAN1, RPS6KA5, WTIP, NRAS, FGA, NECAB1, MTCH1, ERLEC1, TAS2R46, RABGAP1L, SELPLG, DHX34, PBX3, IKZF3, MMRN1, LANCL2, AP5M1,
PPP1R35, RRS1, OR52B2, ADGRB3, PENK, CHCHD6, PAOX, C11orf96, BFSP1, CZIB, OVGP1, HSBP1, TCAF1, ADGRA2, RBM41, SDCBP2, LNX2, AKAP1, HNF1B, ZNF773, PRR3, SLC2A10, UPF3B, AP3D1, CD300LF,
CRTC2, SSR3, BCAP29, APOM, CNIH3, TRUB1, SPATA32, IL4R, ASXL3, SOX8, PTPDC1, GALNT16, RIMBP2, SLC35E1, ADAMTS3, IL31RA, RAG1, ABCA8, SMARCC1, UCN3, SLC12A9, OR7C2, INSYN2A, ABRACL, PRRT4,
KLK12, PARD3, EPHA5, IL13RA2, ANKRA2, CHEK1, MMGT1, ZNF726, TCEAL9, CYP3A5, MEF2B, BUB1B, WNT11, CHMP1B, NSG2, ZNF280B, SPG21, PNCK, SLK, TRIM50, LRRC1, MYLK3, CCDC42, PRR23A, SYTL1,
MAPK1, ACVR2A, CCT7, GATD1, ANTXR1, FLT3LG, CAPS2, SF3B5, SIGLEC10, RNF214, NR2F1, BCR, ANKZF1, CASK, IFT56, ARHGAP1, TRIM63, PTPRC, ING4, KRT39, JADE2, B4GALNT3, NTAN1, SSMEM1, APOB,
AKR1C4, PIF1, TLX1, KIF23, ACOT12, NEO1, ILF2, SLC35F4, PCNA, PRCP, ZNF22, UQCRQ, SUMO3, CYB5B, DRD2, P2RY12, LAMB3, ACSM5, EIF2B2, GABRB1, WDR64, ADORA2A, OR2T8, FYCO1, LMO7,
CEP55, DHX30, AMZ1, TWF2

Low expression (500):
NUBP2, IBSP, TTF2, ANKLE1, KBTBD12, HAT1, CHTF18, LOC100507656, SH2D1A, BSND, LRIF1, CDC26, CYB5D1, C1orf52, GLDN, LATS1, TRMT10A, FANCC, BCLAF3, UBASH3A, SALL4, NCF4, REG1A, HEPACAM2, POU2F3,
SUCLG2, RTTN, SERPINB7, KRT81, PHF5A, SUSD3, CDCA4, HOXB6, CEBPG, PTX4, P2RY1, MYB, FAM78B, DCUN1D4, TAS2R7, PLEK, SOWAHB, PSMB9, LMOD2, HERPUD2, ATRX, PIK3AP1, PSMC2, OCIAD1, SLC20A2,
CDX4, AGTRAP, UAP1L1, FCRLA, ERC1, SLC6A2, SLC7A7, UBE2U, SH2D4A, CST8, TTN, ABT1, LOC390937, EPHB3, OR52B4, TPCN2, SPRY4, LAMTOR3, UFSP2, SRPRB, D2HGDH, PKD2L1, ITGAD, GPR183, LCTL,
CNTN6, ALPI, UBE2L6, LRRC8C, CYP4F2, LRRC63, ZNF251, RPTN, ASCC1, CTDSP1, PRDX4, SPEM2, ANGPTL6, ACER1, HAO1, UBA7, IL4I1, RGS9BP, LAYN, MRPL18, S100A4, RAB33A, GOLPH3, TRIP6, GHDC,
RTN4IP1, CDK2AP2, PELI2, TEKTL1, IFNLR1, CRBN, EML3, HORMAD1, CLEC5A, WDR25, ADAD2, MAGEA10, BACH2, CRYGN, BMPR1B, MYH13, OGFOD2, PSMF1, DTWD2, FMO3, PAK4, OXA1L, EYA3, MRPS11, PCDHAC1,
KRTCAP3, TOMM40L, IMPDH1, MINPP1, PUDP, IFT43, COX7B, IGF1R, SLC7A6OS, APCS, REG3A, TPD52L3, GK5, TICRR, SULT2B1, NUFIP2, TVP23A, PUS7L, MCM5, ZKSCAN5, BRICD5, PRMT7, P2RX2, RPRD1B, GSTM2,
POM121L2, ZNF790, PCYOX1L, STAMBPL1, PSMG3, LPCAT1, NASP, TRIM56, OR52L1, SMC1A, COMMD2, METTL5, SYT8, MYC, YTHDF2, PALS2, OSBPL1A, SLC23A3, SMC6, PGAP3, NUP54, LIPI, ELMOD2, RHOJ, BCL6B,
PSEN2, PSTK, BRAT1, SETD7, C10orf88, KCNJ8, RHOA, LARS2, MCC, MAB21L2, IL5RA, WFIKKN1, CDADC1, COL4A4, MRO, SFN, SLC38A5, G6PD, B3GNT5, ERVFRD-1, IRX4, SMAD9, CHSY1, OR4K5, OR2C1,
OR10Q1, KLC4, NUS1, EPYC, COQ3, ZBTB7B, SLC25A39, DIP2B, ADAM21, CXXC5, TSLIG1, PCBD2, CD40LG, FAM221B, SLC67A2, PROP1, IGHMBP2, ATXN7, ETFB, CD3D, SLC61A1, FTH1, MKRN3, COL4A5, EDEM1,
CCNE2, PSMB2, UROD, TBCB, SIAH1, PIGW, RIOK1, KAT5, SPECC1, VWA5A, TSTD2, ADPRM, RPL3L, ACSM4, EIF3K, ACTL7B, IL15RA, FYTTD1, DDX11, NR1D1, CFAP251, NDUFV1, MYRFL, GBF1, MAGEB5,
SMARCD2, TRAF5, STIP1, CRLF2, TBC1D8B, OR10V1, RUBCNL, RHOF, HDDC2, CABP4, SLAIN2, PDPN, CCL3L3, TONSL, THRSP, CD300LG, SUOX, MS4A7, LPAR6, CTLA4, TMEM171, GUCD1, TESPA1, SLC15A3, CLCN7,
PLEKHM2, KNOP1, PAQR8, SHCBP1, MAP3K21, MGAT4B, IFT172, ATP10B, NDUFC1, MIER1, ENKUR, GYS1, TADA3, CDH19, UNC13C, DDIT3, ASAP2, PM20D2, KIRREL2, C18orf54, LARP4, SPATA25, ZMAT1, SLC2A2, SOS2,
ANGPT4, KLHL9, TMEM252, FBXO47, SLC5A8, DFFA, ZBTB25, DMAC1, RNF144A, PCGF3, AZIN2, TMEM89, PIK3CB, RAB39A, VARS1, MCCC1, TUBAL3, LGALS2, FTCD, S100A14, KLF15, ZSWIM5, SNX9, CFAP97, PRR9,
NRG4, SNX19, SMYD4, PTAFR, CASP9, C1orf74, TNNI3, RINT1, VSIG10, DLC1, UGT2B28, USP18, LOC728637, SCAND1, VWCE, LTC4S, TMEM266, MIA3, GPAT2, METTL26, OSTF1, SERF2, TST, LRRC47, EGFLAM,
NLRC5, LGI4, P3H2, RD3, OR2B11, DENND10, LHFPL6, BAZ2A, FH, C9orf72, PACSIN3, THEMIS, TMEM169, SFR1, CHST7, SLC24A2, OR7A17, KRT84, LRG1, SOX15, ABCB9, PCDHB3, DPM2, ANXA5, RNASE1,
STMN4, HCK, NXT2, SLC10A3, SLC71A1, ZNF658, KIF13A, ZC2HC1A, NAPSA, TMEM127, DMBX1, HUS1, RGMB, PTRHD1, CEL, C1QL4, CCDC13, CTSE, TMEM132C, MARCHF1, SYNPO2L, ERMP1, TRMT11, ATOSB, RBPJ,
N4BP3, PFN1, RAB39B, MAP7D3, PTPN22, STYXL1, DACT1, RPS6KA1, ITGA2, SNX17, RBM48, FAM170A, SDAD1, MAP3K4, TM2D2, GSR, GTF2B, TRAPPC11, ODR4, MAPK13, CTSK, PRSS36, TCF7L1, ARID4B, PPP4C,
TRIM55, SLC37A4, GTPBP8, EPO, HIVEP1, HR, NRBP1, VCPKMT, ZSCAN5B, DECR1, H1-3, LY6G5B, TMEM60, SYTL2, ZC4H2, ATP6AP2, CDKN2B, ETFDH, CDC50B, KCNJ11, TSGA10, CLEC4D, SPATA3, NGRN, PLAA,
ZNF143, NOP9, MVB12A, KATNIP, B3GALT4, GPR179, SNAP91, RBM27, ANGPTL2, ERN1, ACYP1, TLCD3B, DSTN, PTCHD4, NR1H2, KCP, OSTN, AHCYL2, BPIFA3, TMED9, ZFP1, ZYX, RABGAP1, CHFR, CCDC120,
NRG3, CCDC9B, LRR1, FAM185A, MEX3C, SCNM1, FAM227A, SNORC, CEP162, MEN1, CA5A, AIFM3, TREML1, CES3, DCX, SCGB3A1, CNN3, WNT8B, SYT13, CPNE1, DVL3, TUBGCP6, GBA1, RGMA, CCL17

Gene list: Central amygdalar nucleus, capsular part
